Organism: Gallus gallus
Source: miEAA, KEGG mature

microRNAs (3):
gga-miR-34b-5p, gga-miR-2131-5p, gga-miR-130a-3p

microRNA set: Influenza A
